# Oxaprozin Action Pathway

Organism: Mus musculus
Source: PathWhiz, Enrichment Map gene sets
Note: members projected from human orthologs

Genes (28):
- Cyp2u1 (cytochrome P450, family 2, subfamily u, polypeptide 1)
- Alox12 (arachidonate 12-lipoxygenase)
- Cyp2b10 (cytochrome P450, family 2, subfamily b, polypeptide 10)
- Ltc4s (leukotriene C4 synthase)
- Alox5 (arachidonate 5-lipoxygenase)
- Cyp4a32 (cytochrome P450, family 4, subfamily a, polypeptide 32)
- Ephx2 (epoxide hydrolase 2, cytoplasmic)
- Cyp2e1 (cytochrome P450, family 2, subfamily e, polypeptide 1)
- Ptges (prostaglandin E synthase)
- Cyp4f18 (cytochrome P450, family 4, subfamily f, polypeptide 18)
- Alox15 (arachidonate 15-lipoxygenase)
- Cyp2j6 (cytochrome P450, family 2, subfamily j, polypeptide 6)
- Cyp2c65 (cytochrome P450, family 2, subfamily c, polypeptide 65)
- Akr1c18 (aldo-keto reductase family 1, member C18)
- Cyp4f15 (cytochrome P450, family 4, subfamily f, polypeptide 15)
- Cbr1 (carbonyl reductase 1)
- Prxl2b (peroxiredoxin like 2B)
- Tbxas1 (thromboxane A synthase 1, platelet)
- Cyp4f17 (cytochrome P450, family 4, subfamily f, polypeptide 17)
- Alox8 (arachidonate 8-lipoxygenase)
- Gpx1 (glutathione peroxidase 1)
- Alox12b (arachidonate 12-lipoxygenase, 12R type)
- Ptgis (prostaglandin I2 (prostacyclin) synthase)
- Ggt1 (gamma-glutamyltransferase 1)
- Lta4h (leukotriene A4 hydrolase)
- Ptgds (prostaglandin D2 synthase (brain))
- Ptgs1 (prostaglandin-endoperoxide synthase 1)
- Ptgs2 (prostaglandin-endoperoxide synthase 2)

Identifier: PW000262
